microRNA set: sinoatrial node development (GO:0003163)
Species: Mus musculus
Database: miEAA, GO Annotations indirect mature

microRNAs (13):
mmu-miR-17-5p, mmu-miR-181a-5p, mmu-miR-34b-3p, mmu-miR-92a-3p, mmu-miR-3971, mmu-miR-330-5p, mmu-miR-3473c, mmu-miR-124-3p, mmu-miR-326-3p, mmu-miR-1894-5p, mmu-miR-20a-5p, mmu-miR-1264-3p, mmu-miR-760-5p
